Organism: Schizosaccharomyces pombe
Source: PomBase single-locus phenotype annotations

Genes whose perturbation gives this phenotype (9):
- clp1 (Cdc14 family protein phosphatase Clp1): clp1-3A (amino_acid_mutation, Not assayed or wild type, Western blot assay) PMID:16950131; clp1delta (deletion, Western blot assay) PMID:16687577
- srb10 (mediator complex cyclin-dependent protein kinase subunit Srb10): cdk8-D158A (amino_acid_mutation, Not assayed or wild type, Western blot assay) PMID:22451489
- nsk1 (Clp1-interacting, microtubule plus-end binding Nsk1): nsk1-18A (amino_acid_mutation, Not assayed or wild type, Electrophoretic mobility shift assay data) PMID:22065639
- cdc7 (serine/threonine protein kinase SIN pathway Cdc7): cdc7-24 (unknown, Not assayed or wild type, Western blot assay) PMID:12546793; cdc7-A20 (unknown, Not assayed or wild type, Western blot assay) PMID:12546793
- sid4 (SIN component scaffold protein Sid4): sid4-SA1 (amino_acid_mutation, Not assayed or wild type, Western blot assay) PMID:12546793
- crb2 (DNA repair protein): crb2-T235A (amino_acid_mutation, Not assayed or wild type, Western blot assay) PMID:24074952; crb2-T215A (amino_acid_mutation, Not assayed or wild type, Western blot assay) PMID:24074952
- mph1 (dual-specificity protein kinase Mph1): mph1-kd (amino_acid_mutation, Not assayed or wild type, gel electrophoresis) PMID:26882497
- shk1 (PAK-like kinase Shk1): shk1-M460G (amino_acid_mutation, Not assayed or wild type, gel electrophoresis) PMID:19029336
- spg1 (GTPase Spg1): spg1-B8 (amino_acid_mutation, Not assayed or wild type, Western blot assay) PMID:12546793

Further genes annotated to more specific terms (2):
cdc25, mde4

Phenotype: decreased protein phosphorylation during mitosis
A cellular process phenotype observed in the vegetative growth phase of the life cycle in which the phosphorylation of one or more specific proteins, or of specific protein sites, occurs to a lower extent than normal during mitosis.
Identifier: FYPO:0004357
Synonyms: decreased protein phosphorylation during mitosis during vegetative growth; decreased protein phosphorylation during mitotic nuclear division; decreased protein/peptide phosphorylation during mitosis; reduced protein phosphorylation during mitosis
Parent terms: is a decreased protein phosphorylation during vegetative growth
Child terms with annotated genes: decreased protein phosphorylation during mitotic metaphase (2)
